Disease: Ventricular dilatation (disorder)
Species: Homo sapiens
Database: DisGeNET, all sources
UMLS: C0264733
Class: Disease or Syndrome

Score below 0.1, mostly text-mined (13):
ACE, DMD, ETFA, GH1, IFNA1, IFNA13, MUC1, NPPA, REN, TTN, BEST1, SLMAP, TARDBP
